Organism: Homo sapiens
Source: Harmonizome dataset GeneRIF Biological Term Annotations
Set type: biological term
Association: gene-biological term associations from literature-supported statements describing functions of genes
Measurement: association by literature curation

Genes (390):
NFKB1, DEPP1, NOTCH1, GPC4, INHBB, MAPK1, UCP1, TLR3, FABP2, PRKG1, TNF, PDHA1, EDNRA, MMP1, RACK1, SERPINE1, CTHRC1, GDF15, LPL, ADRB2, CCR5, TGFBR3, SPP1, BRAF, NOS2,
S100B, ADM, TGM2, PGF, SLC8A1, FGG, CSF2RB, MIR503, EGFR, HSPA1B, ITGB3, HLA-DRB1, CYP4A22, LIPC, CYBA, AHSG, KLF2, COQ10A, ADAMTS13, OSBPL10, CYP4A11, SMAD4, DNM1L, ICAM1, THBS1,
CBS, PROC, F3, PPARD, ABCC6, RLN1, TGFBR2, CXCL8, IFNAR1, CX3CL1, TIMP2, APOB, GSTP1, CYP2D6, LAMA1, CLOCK, TF, KCNS3, KLK1, TXNIP, EPHB2, F13A1, CD47, F2, LPA,
APLNR, SAA1, DKK1, KLF5, LEP, ABCC8, SORT1, PPARA, FOSL2, IGFBP7, AQP2, BMAL1, MIR495, FHL1, CNN1, PLAU, EDN1, PLAUR, SELP, IL33R, CPB2, DLL4, STX2, COL1A1, RUNX2,
TP53, GLB1, F8, PLIN2, LDLR, CCN2, GPX3, MAP2K1, F12, SERPINA5, IL10, IFIH1, FABP4, MFGE8, ANGPT2, GP6, MMP10, PLA2G10, DDAH1, PRL, INS, PER1, TERT, PTGIR, IL13,
ID2, IL1B, STXBP5, ITGA2, IGF1, VKORC1, ACVRL1, CYBB, IL6, THBD, PTH, CST3, GSK3B, APP, RTN4, KCNK3, ELN, EPHB4, MIR487B, ALPL, PDE4D, HBA1, PON1, GZMB, ITGB1,
KL, NOS3, CSRP3, OLR1, TGFB2, CHI3L1, NT5E, TNFSF10, XDH, EDNRB, SLC2A9, NGF, PPARGC1A, NGFR, CXCR3, CD44, MIR20A, CX3CR1, MIR204, ATP2A2, HPSE, PCSK9, SRF, P2RX7, GSTT1,
POU2F1, SLC20A2, EPO, GSTM1, TPT1, PAPPA, MYOCD, NTRK1, CD34, MYH11, KCNA5, TRPC6, CD36, PRKCD, HPGD, GP1BA, IL33, ENPP1, MIR150, ANGPT1, BMP1, IL23A, NQO1, MPO, ST2,
ENTPD1, FOS, MIRLET7B, APOE, LEPR, FGF21, GDF2, BDNF, FGF23, HSPA4, AQP1, SHBG, TNFSF12, GGT1, HSD17B2, SLC6A4, SPX, BSG, ACE, JUN, LMNA, MMP2, ATP6AP2, MMP9, APOA5,
ROCK2, PTGER2, KLF4, CASR, F2RL2, VEGFA, TNFSF11, F11R, F5, TBX4, STAT5A, ID1, SLC2A10, TUBB1, FGF2, MIR26A1, PPARG, C3, SIRT1, HTR1A, MIR145, RARRES2, HSPD1, AGT, ENG,
VIP, IL18, MGP, NPPB, MIR494, CYP1B1, BGN, PLA2G7, CALCA, GATA6, CAV1, MIF, BMP2, NFE2L2, VCAM1, APLN, SLC18A1, INHA, COL4A1, ADIPOQ, PDGFRB, LGALS1, PROM1, SERPINC1, ARG2,
VWF, TXN, NPAS2, F9, GGT2P, APOH, F7, FBLN1, HSPA1A, CXCR4, ATP1A2, GUCY1A1, F2R, BMPR2, GPR132, DNAJB1, SOST, MBL2, PTX3, DLL1, POSTN, COL3A1, PARP1, IGF1R, TLR4,
HIF1A, PEBP1, POU5F1, PRF1, EFNB2, SERPINA1, GRK4, SCARB1, CCL2, JAK2, CXCL10, TNFRSF11A, MIR92A2, PDGFB, MIR424, CD14, PTAFR, ADRB1, C1QTNF1, PTEN, COL5A1, AGTR1, MYB, CYP19A1, ROCK1,
PTGIS, PROZ, TLR2, MIR329-1, NOX4, IFNA1, FN1, TIMP1, NTRK2, UCP2, CAT, AGER, ALOX5AP, RETN, EFEMP2, VIM, MAPK3, CCL23, REN, COL18A1, HBA2, NAMPT, USF1, BMPR1B, CYP4F2,
MSX2, PLAT, ITLN1, PDIA3, PLTP, KDR, GHRL, TGFB1, CYP17A1, MTTP, BMP4, PXN, CALU, MMP3, KCNJ8, APOA1, GCH1, CYP11B2, TNFRSF11B, TGFBR1, ESR1, TNNT2, CD40LG, SELE, CD163,
VCAN, SP1, CRP, ANPEP, MTHFR, ESR2, WNT1, CTSL, UGT1A1, IL12A, PROS1, CXCL12, CEBPB, CBLN2, TFPI

Gene set: arterial
